Gene list: lipoprotein catabolic process (GO:0042159)
Species: Danio rerio
Database: FishEnrichr library GO Biological Process 2018
Set type: genes annotated to a Gene Ontology biological process

Genes (10):
apoc2, apoea, apoeb, lypla1, lypla2, lyplal1, notum1a, notum1b, notum2, ppt1
